# Med (Medea)

Organism: Drosophila melanogaster
Source: TFLink, small- and large-scale evidence

Targets (2079):
1, 14-3-3zeta, 140up, 18w, 18w-RA, 4E-T, aay, ABCD, Abcd3, Abl, Ac76E, Ac78C, Ac78C-RA, Acbp1, Acsf2, Act5C, Acyp2, Adck1, Adf1, Adgf-A, Adgf-A2, Adss, Afti, AGO1, AIMP1,
Akt, alc, Ald1, Alg3, Alh, Alh-RI, Alhambra, alien, alpha-catenin-related-RA, alpha-Catr, alphaCOP, alphaTub84B, alt, amon, AMPdeam, Ance, Ank, anne, Anp32a, Antp, AnxB11, AnxB9, aop, aos, ap,
AP-1sigma, AP-1sigma-RA, aPKC, apolpp, APP-BP1, apt, apt-RB, aqz, aralar1, Arc1, Arf4, ArfGAP3, ArgRS-m, Arl1, Arl4, Arl5, armi, Arp3, arr, Art1, Art3, aru, aru-RA, Asator, asrij,
ast, Atet, Atf3, Atg17, Atg8a, atos, Atox1, ATPsynbeta, ATPsynC, ATPsynCF6, ATPsynE, ATPsynF, Atx2, Atxn7, aurA, aus, ave, B4, B52, bab2, Bacc, Baldspot, ball, bam, bap,
bbg, bbg-RC, BBIP1, bbx, BCAS2, bcd, BcDNA.GH03108, BcDNA.GH06193, Bdp1, BEAF-32, BEAF-32-RA, beat-IIa, bel, ben, Best1, beta-Man, beta-PheRS, betaCOP, betaggt-I, betaTub56D, betaTub60D, bgcn, bi, bic, Bicra,
bigmax, Bin1, bin3, blot, blot-RB, blot-RC, blow, blow-RA, blow-RB, blw, bnl, BOD1, Boot, br, brat, Brca2, Brd8, Brf, brk, brm, Bro, brwl, bs, BTBD9, btd,
Btk, BubR1, Bug22, BuGZ, Bulli, bun, bves, bys, c(3)G, c12.1, c12.2, C1GalTA, cact, Cadps, Caf1-180, Caf1-180-RB, CAH3, CalpA, Cals, caly, CaMKII, cana, CAP, Cap-H2, Cap-H2-RB,
Caper, caps, car, caup, CBP, Cbp53E, cbt, Ccdc85, CCHa1-R, CCKLR-17D3, CCT2, CCT8, Ccz1, Cdc16, cdc16-RA, Cdep, Cdk12, Cdk2, Cdk7, Cds, ced-6, CenG1A, cert, cerv, Cftr,
cg, cg-RF, CG10057, CG10068, CG10098, CG10147, CG10165, CG10186-RA, CG10249-RJ, CG10286, CG10338, CG10355, CG10373-RA, CG10383, CG10413, CG10418, CG10433, CG10435, CG10444, CG10462, CG10467, CG10467-RA, CG10479, CG10527, CG10555,
CG10565, CG10600, CG10602, CG10737, CG10738, CG10738-RA, CG1074, CG10747, CG10859, CG10874, CG10874-RB, CG10898, CG10947, CG10962, CG1105, CG11050, CG11071-RA, CG11076, CG11089, CG11138-RC, CG11151, CG11180, CG11180-RA, CG11247, CG11267,
CG11309, CG11352-RD, CG11360, CG11362, CG1142, CG1146, CG11473-RA, CG11597, CG11597-RA, CG11710, CG11737, CG11779, CG11779-RA, CG11779-RB, CG11788, CG11844-RB, CG11857, CG11859-RA, CG11870-RC, CG11872-RA, CG11873-RA, CG11882, CG11964, CG12010, CG12010-RB,
CG12065, CG12104, CG12194, CG12211, CG12214-RB, CG12237, CG12241, CG12290, CG12299, CG12301, CG12316, CG12643, CG12676-RA, CG12730, CG1275, CG12765-RA, CG12768, CG12851, CG12929, CG12929-RA, CG12929-RB, CG12935, CG12974, CG13016, CG13018,
CG13097, CG13117, CG13185, CG13390, CG13390-RA, CG13392, CG13414, CG13484, CG13501, CG13512, CG13531, CG13560, CG13560-RA, CG13603, CG13631, CG13671, CG13775, CG13775-RA, CG13800-RA, CG13850, CG13887, CG13887-RB, CG13887-RC, CG13893, CG13896,
CG13901, CG13919, CG13921, CG13921-RC, CG13933, CG13955, CG13970, CG13970-RA, CG13994, CG1416, CG14235-RA, CG14339, CG14352, CG14408, CG14408-RC, CG14411, CG14434, CG14478, CG14561, CG14610, CG14629, CG14645, CG14688-RB, CG14710, CG14755-RA,
CG14762, CG14762-RA, CG14796-RA, CG1486, CG14882, CG14882-RA, CG14965, CG14971, CG15082, CG15097, CG15111, CG15118, CG15120, CG15120-RA, CG1513, CG15211, CG15237, CG15386, CG15387, CG15387-RA, CG15390, CG15528, CG15561, CG15601, CG15747,
CG1607, CG1620, CG1628, CG1662, CG16751, CG1677, CG16787, CG16903, CG16936-RA, CG16972, CG17219, CG17249, CG17260, CG17271, CG17292, CG17294, CG17490, CG17494-RB, CG17544, CG17574, CG1764, CG17681, CG17681-RA, CG17689-RA, CG1774,
CG17746, CG17778, CG17816, CG17834, CG17838-RE, CG17838-RF, CG17841, CG1792, CG17977, CG17982, CG18011, CG1809, CG1812, CG18128, CG18135, CG18135-RA, CG18135-RC, CG18135-RD, CG18170, CG18428, CG18428-RA, CG18549, CG18622, CG1888, CG1910,
CG1943, CG1965, CG1998, CG2017, CG2059, CG2211, CG2246, CG2258, CG2310, CG2519, CG2608, CG2656, CG2698, CG2790, CG2865, CG2924, CG2993, CG30015, CG30051-RC, CG30089, CG3009, CG30096, CG30122, CG30122-RB, CG30279,
CG30349, CG3036, CG3038, CG30389, CG30411, CG30460, CG30460-RA, CG30460-RB, CG3085, CG31038, CG31038-RC, CG3104, CG31123, CG31141, CG31224, CG31367-RA, CG31381, CG31381-RA, CG31522, CG31522-RD, CG31619-RB, CG31626, CG31626-RB, CG31637, CG3164,
CG3165, CG31650, CG31688, CG31789, CG31808-RC, CG31998, CG31998-RA, CG32016-RC, CG32017, CG32043-RC, CG32066, CG32115, CG32133-RA, CG32176, CG32221, CG32306-RD, CG32316, CG32369, CG32452, CG32452-RB, CG32521-RA, CG3253, CG32547, CG32549-RA, CG32573,
CG32573-RA, CG32626-RD, CG32647, CG32679, CG32679-RA, CG32717-RA, CG32767, CG32767-RB, CG32782-RC, CG32856, CG3294, CG32955, CG33111, CG33116, CG33155, CG33170, CG33170-RA, CG33203, CG33232-RA, CG33256-RA, CG33493, CG33493-RA, CG3358, CG3364, CG33691-RB,
CG33695, CG33791, CG33791-RB, CG33792, CG3386, CG33932, CG33995, CG3407, CG34126, CG34126-RB, CG34150, CG3420, CG34290, CG34309, CG34346-RD, CG34359-RC, CG3437, CG3548, CG3552, CG3587, CG3609, CG3625, CG3632, CG3698, CG3726,
CG3744, CG3764, CG3776, CG3808, CG3847, CG3862, CG3909, CG3918, CG40045, CG40045-RA, CG40451-RA, CG4049, CG4098, CG41128, CG4199, CG42245, CG42245-RA, CG42258, CG42260, CG42260-RA, CG42286-RA, CG42319, CG42327, CG42340, CG42353,
CG42354, CG42360, CG42361, CG42361-RA, CG42371, CG42379, CG42380, CG42381, CG42388-RF, CG42389-RG, CG4239, CG42492-RC, CG42496, CG42497, CG42512, CG42542, CG42550-RA, CG42568, CG42671, CG42724, CG42788, CG4282, CG4294, CG4297, CG43293,
CG43295, CG43367, CG4338, CG4360, CG43658, CG43736, CG43739, CG43954, CG44286, CG44838, CG4496, CG4497, CG45085, CG45088, CG45218, CG45263, CG4558, CG4586, CG4598, CG4612, CG4630, CG46309, CG46311, CG4707, CG4733,
CG4820, CG4829, CG4831, CG4860, CG4887, CG5001, CG5004, CG5087, CG5112, CG5114, CG5131, CG5160, CG5180, CG5254, CG5335, CG5421, CG5439, CG5455, CG5510, CG5515, CG5535, CG5554, CG5558, CG5611, CG5757,
CG5776, CG5793, CG5805, CG5822, CG5885, CG5934, CG5946, CG5953, CG5973, CG6006, CG6094, CG6106, CG6191, CG6231, CG6310, CG6333, CG6428, CG6537, CG6565, CG6602, CG6664, CG6788, CG6891, CG6983, CG7006,
CG7029, CG7071, CG7099, CG7110, CG7130, CG7148, CG7149, CG7369, CG7379, CG7386, CG7458, CG7484, CG7565, CG7627, CG7632, CG7656, CG7668, CG7685, CG7728, CG7737, CG7744, CG7781, CG7841, CG7849, CG7920,
CG7943, CG7987, CG7991, CG8003, CG8004, CG8026, CG8034, CG8036, CG8079, CG8132, CG8176, CG8187, CG8249, CG8281, CG8314, CG8320, CG8360, CG8372, CG8389, CG8419, CG8435, CG8446, CG8468, CG8490, CG8531,
CG8788, CG8892, CG8908, CG9008, CG9010, CG9044, CG9114, CG9147, CG9171, CG9175, CG9216, CG9281, CG9356, CG9372, CG9399, CG9471, CG9498, CG9641, CG9727, CG9896, CG9921, CG9932, CG9992, Charon, chb,
Chchd2, CheA56a, CHES-1-like, CHES-1-like-RA, CHES-1-like-RB, chif, CHMP2B, Chro, Cht11, Cht7, ci, CIA30, Ciao1, CIAPIN1, cib, cic, cindr, Cipc, Cisd2, CkIIbeta, ckn, Claspin, Clic, CLIP-190, cmet,
cnc, CngA, cnn, cno, Cnx99A, Col4a1, cold, conv, Coq3, Coq7, cora, coro, Cortactin, Cox17, COX5A, COX5B, COX6B, COX7AL2, COX8, Cp190, cpa, cpo, Cpr, crc, CrebA,
CrebB, Crk, croc, crol, crp, Csk, Csl4, CstF64, ctp, Ctr9, cu, cue, cuff, Cul4, Cul5, cv-2, cwo, CycB, Cyfip, Cyp1, Cyp310a1, Cyp4e2, Cyp6u1, Cyt-b5, D19A,
D19B, da, Dab, Dad, daed, dally, Dap160, daw, Daxx, dbeta3GnT, Dci, dco, Dd, Deaf1, Dek, Dek-RC, deltaCOP, deltaCOP-RB, Df31, Dg, dgt3, Dh31-R, Dh31-R-RA, DhpD, Dic1,
did, didum, didum-RC, Diedel, dikar, Dis3, Dis3-RA, disco, disco-r, dlp, dmpd, dmt, DnaJ-60, DnaJ-H, DnaJ-H-RB, dnc, dnr1, Doa, dock, dod, Dp, Dp1, dp22, dpa, DPCoAC,
Dph1, Dph4, Dpit47, dpr20, Dr, Drat, Dref, drn, Drp1, Dscam1, dsd, dsd-RA, Dsp1, dsx-c73A, DUBAI, dup, Dus2, Dus3, dve, Dyrk2, Dyrk3, Dysb, E(bx), E(spl)m3-HLH, E(spl)mbeta-HLH,
E23, E2f1, E3, E5, eas, east, east-RB, ebd1, eco, EcR, Ect3, ed, ed-RA, eEF1alpha1, eEF1gamma, eEF2, eEF5, eff, egl, egr, eIF1, eIF2Bbeta, eIF2Bepsilon, eIF2gamma, eIF3a,
eIF3b, eIF3c, eIF3d1, eIF3f1, eIF3h, eIF4A, eIF4E1, eIF4EHP, eIF4G1, eIF4G2, eIF5B, eIF5B-RB, eIF6, Eip63E, Eip74EF, Eip75B, Eip78C, elav, elB, elgi, elm, EloA, EloB, Elp1, Elp5,
Elp6, emb, EMC6, ems, en, Ent2, Eogt, Eph, Eph-RC, Ephrin, Ercc1, Ero1L, ERp44, esc, Esyt2, Ets21C, Ets96B, eve, Evi5, Exn, ey, eyg, eyg-RA, Faf2, Fam92,
Fancm, fand, fas, fas-RA, Fas2, Fas3, FASN1, Fbw5, Fbxl4, Fem-1, FER, Fer1HCH, Fer1HCH-RB, Fer2LCH, Fhos, Fib, Fibp, fipi, Fkbp14, Fkbp39, fliI, Fmo-2, fng, fok, for,
foxo, fray, frc, frj, Frl, frtz, fru, fs(1)h, fsd, Fsn, ftz-f1, Fum1, Fur1, fuz, fws, fz, fz2, g, G9a, Galphai, gammaTub23C, Gapdh2, GatA, gb, Gbeta13F,
gce, gce-RA, Gcn5, GCS2beta, Gen, Gfat2, Girdin, gish, glec, GlnRS, glo, Glo1, GluProRS, Glut4EF, Gmap, Gmd, Gmppa, Gnpat, goe, Gorab, Gp150, Gp150-RC, Gpat4, Gpdh1, Gpi1-RA,
Gprk2, Grip71, Grip84, grn, gro, grp, Gs2, GstE12, GstE13, GstT4, Gug, gukh, gw, GYC, Gyc76C, H15, Hacl, hang, Hasp, Hat1, Hcf, HDAC1, HDAC6, HDAC6-RB, hdm,
Helz, Hem, heph, HERC2, Herc4, Herp, Hers, Hex-A, Hexo2, His2Av, Hmbs, HmgD, Hmgs, HmgZ, Hml, Hmt4-20, Hmu, Hmu-RA, hoip, HP5, HP5-RB, hpo, hppy, HPS1, Hr3,
Hr38, Hr39, Hr96, Hrb87F, Hrd3, hrg, Hs2st, Hsc70-4, Hsc70-5, Hsp27, Hsp60A, Hsp68, Hsp70Ba, Hsp83, hth, htk, HtrA2, hts, ich, Idh3b, IFT52, IleRS, imd, Imp, inaE,
inc, Indy, Ing5, INPP5E, InR, IntS6, IntS9, inv, Ip259, IP3K1, IP3K1-RA, IP3K2, Ip6k, Ipk2, Irbp18, ire-1-RC, Ire1, isoQC, ITP, itpl1, itpl2, Itpr, jagn, jar, Jarid2,
Jasper, jigr1, JIL-1, jim, jing, JMJD6, JMJD7, jog-RB, jp, jumu, Jupiter, jvl, Jwa, Kah, Kank, Kap-alpha3, Kdm2, Kdm3, kdn, Keap1, kek1, kek1-RA, kek5, ken, kibra,
Kif3C, kis, kis-RA, kis-RC, klar, klg, klu, Kmn2, kmr, Kpc1, Kpc2, kri, Krn, kuz, L, l(1)G0289, l(1)G0320, l(2)34Fd, l(2)gd1, l(2)k09848, l(2)not2, l(3)04053, l(3)73Ah, l(3)82Fd-RB, l(3)82Fd-RG,
l(3)82Fd-RJ, l(3)82Fd-RM, l(3)82Fd-RN, l(3)82Fd-RQ, l(3)mbt, La2, Lac, lace, lama, LanA, LanB2, lark, larp, Larp7, Lasp, lawc, lbe, ldd, lectin-22C, Lectin-galC1, LeuRS-m, lgs, lig, lili, lilli,
Lim1, Lip3, Liprin-beta, Lipt1, Lk6, Lmpt, Lnpk, lobo, loj, lola, lolal, Lon, LPCAT, Lpin, LpR2, lqfR, Lrch, LRP1, Lsd-2, LSm7, lush, lute, M1BP, Mad, mago,
magu, mal, mam, mamo, mamo-RC, mars, mask, mbc, mbc-RA, Mcm5, mdy, MED15, MED16, MED19, MED26, MED27, MED4, MED6, MED7, Mef2, Megf8, Mekk1, Meltrin, Men, Men-b,
MEP-1, Mer, MESK2, meso18E, MESR3, MESR4, MESR4-RB, Mettl3, mfas, mfas-RG, mfas-RJ, mfas-RK, mfas-RO, Mfe2, MFS10, MFS18, MFS3, Mhcl, Mi-2, Mical, MICAL-like, mid, mio, Mio-RE, mip40,
mirr, Mkk4, mlt, Mmp1, Mmp1-RC, Mmp1-RD, mmy, mnb, MnM, Mnr, Mnt, Mob4, Moca-cyp, Mocs1, mod(mdg4), Moe, Mon1, Mondo, moody, Mpcp2, Mppe, mrj, mrn, Mrp4, mRpL11,
mRpL18, mRpL21, mRpL23, mRpL24, mRpL34, mRpL41, mRpL47, mRpL53, mRpS10, mRpS11, mRpS14, mRpS16, mRpS2, mRpS23, mrt, msi, msi-RB, msk, msn, Msp300, Msr-110, Msr-110-RC, Mtap, mtd, mtgo,
mthl1, mthl14, mthl5, Mtl, mts, mtsh, mtSSB, mub, Mur2B, mura, mura-RC, mus301, muskelin, Muted, mxc, mxc-RA, Mybbp1A, Myc, Myd88, myo, Myo31DF, MYPT-75D, mys, N, Naa15-16,
Naa80, Nacalpha, nAChRbeta3, NaCP60E, nAcRbeta-21C-RB, NaPi-III, Naxe, NC2alpha, NC2alpha-RA, Ncc69, nclb, Nct, ND-13B, ND-49, ND-51, ND-ASHI, ND-B22, ND-MWFE, Ndf, Ndfip, Neb-cGP, nebu, Nedd4, nej, Nelf-A,
Nelf-E, nero, NetA, NetB, Nf-YB, NFAT, ninaG, Nipped-A, NK7.1, nkd, NLaz, noc, nolo, Nopp140, Nost, Not1, Not1-RE, Nrg, nrm, nrv1, Ns1, Ns2, NSD, nsl1, Nsun5,
Nt5a, Nt5b, Nt5c, Ntan1, NTPase, Nuak, nub, Nup154, Nup160, Nup205, Nup35, Nup37, Nup58, Nup93-1, Nup98-96, nxf4, oaf, Oatp33Eb, Oatp74D, Obp99b, oc, Ocrl, Ogdh, Ogg1, opa,
orb, orb-RA, orb-RD, Orc1, ORF1, org-1, osi, osp, OtopLa, otp, out, p24-1, p38b, p47, p53, P58IPK, P5CDh1, P5cr, pAbp, Paics, Paip2, Pak, pan, PAN2, PAN3,
PAPLA1, par-6, Patronin, Pax, Pax-RF, pbl, Pbp95, Pdcd4, Pde11, Pde8, Pde9, pdgy, pdm3, Pdp, Pdp1, pds5, Pef, pes, Pex11, Pex13, Pez, Pez-RA, Pfdn6, Pfrx, Pfrx-RA,
Pgant9, Pgk, Pglym78, Pgm1, PGRP-LF, ph-d, ph-d-RB, ph-p, PhKgamma, PhKgamma-RA, pho, phr6-4, Phs, Phyhd1, Pi3K21B, pico, Piezo, PIG-F, PIG-K, PIG-M, PIG-Q, PIG-U, pigs, pins, PIP4K,
Pits, pk, Pka-C1, pkaap, Pkc98E, Pld3, PlexA, plexA-RB, PlexB, Plod, Plp, plu, plum, plx, PMCA, PNPase, pnr, pnt, pnut, PolD2, POLDIP2, polo, Polr1D, Polr2B, Polr2F,
Polr2H, Polr3H, PolrMT, Pomp, porin, POSH, Ppcdc, ppk29, Ppt1, PQBP-1-RA, PQBP1, prage, prel, PRL-1, Prosalpha3, Prosbeta1, Prp3, Prps, ps, ps-RK, Psa, Psa-RA, Psa-RC, Psc, ptc,
Pten, pths, Ptip, Ptp10D, Ptpa, Ptpa-RA, Ptpmeg2, PTPMT1, Ptx1, pug, puml, Pvf3, px, px-RC, pxb, pyd, pyd-RJ, Pyroxd1, pzg, r2d2, Rab14, Rab2, Rab23, Rab30, Rab39,
Rab40, Rab7, Rab8, Rab8-RA, RabGGTa, Rac2, Rack1, Rad23, Rala, RanBP3, RanGAP, RapGAP1, ras, Ras64B, RasGAP1, raskol, raw, Rbf2, Rbfox1, Rbsn-5, Rcd4, rdgA, rdgC, Rdh1, rdx,
RecQ5, RecQ5-RB, REG, Reg-5, Regnase-1, Reph, Reps, rept, REPTOR, retm, retn, Rfx, Rfx-RA, Rgl, rgn, rgr, rgr-RA, Rh5, rho, rho-6, rho-6-RB, Rho1, RhoGAP16F, RhoGAP18B, RhoGAP18B-RD,
RhoGAP19D, RhoGAP71E, RhoGDI, RhoL, RhoU, Rif1, Rilpl, RIOK1, RIOK2, Rip11, Ripalpha, Rlip, RluA-1, Rme-8, Rme-8-RA, RNASEK, Rnf11, Rnp4F, RnpS1, robo2, Rok, Rop, row, RpL10, RpL10Ab,
RpL11, RpL12, RpL13, RpL13A, RpL14, RpL17, RpL18A, RpL19, RpL22, RpL23, RpL23A, RpL24, RpL27, RpL27A, RpL28, RpL29, RpL3, RpL30, RpL31, RpL32, RpL34b, RpL35A, RpL36, RpL36A, RpL37-1,
RpL38, RpL4, RpL41, RpL5, RpL7, RpL8, RpL9, RpLP0, RpLP0-like, RpLP1, Rpn1, Rpn10, Rpn5, Rpn6, Rpp20, RpS10b, RpS12, RpS14a, RpS14b, RpS15Aa, RpS16, RpS18, RpS19a, RpS20, RpS21,
RpS23, RpS25, RpS27, RpS27A, RpS28b, RpS29, RpS3A, RpS4, RpS5a, RpS6, Rpt5, Rrp1, Rrp42, Rrp5, Rsbp15, Rtf1, Rtnl1, Rtnl1-RD, rumi, rut, RYBP, S, S6k, SAK, salm,
Sans, Sar1, Sarm, sau, sba, sbb, Sbds, sbm, Sc2, Sc2-RA, SCaMC, SCCRO3, scny, Scr, scrib, scyl, sd, sdk, sds22, sdt, sdt-RB, sea, Sec13, Sec61alpha, Sec61gamma,
sei, Seipin, Sema1a, Sema5c, senju, SerRS, sesB, Sesn, Set, Set2, Setd3, Setx, Sf3b2, sfl, Sfmbt, Sfp26Ad, Sgf29, sgg, sgl, sgll, Sgsh, SH3PX1, Shc, shep, shg,
Shmt, shn, shn-RC, shot, sick, SIDL, Sik3, simj, Sin3A, Sirt1, Sirt2, Sk2, skd, SkpA, sktl, sky, SLC5A11, slgA, Slh, Slip1, SLIRP2, Slmap, slmb, sls, Slu7,
slv, SMC1, SMC2, smg, Smg5, Sms, Smyd3, Snap29, snf, sno, Snoo, Snoo-RD, snRNP-U1-C, SNRPG, Snx27, Snx3, Socs36E, sog, Son, soti, sowah, Sox102F, Sox14, SoxN, sp3,
spag, Spase22-23, Spec2, spel1, spi, spict, spin, spir, spirit, spn-B, Spn55B, spoon, Spp, Spred, spri, Sps1, Spt20, spz, Sqor, sra, Src64B, srp, Srp14, Srp14-RB, Srp54k,
SRPK, SRPK-RA, SRPK-RB, SRPK-RC, Srrm1, Sry-delta, ss, Ssl1, SsRbeta, sta, stan, Stat92E, stau, stc, step, sti, stl, strat, Stt3A, stx, Su(dx), Su(H), Su(Tpl), Su(var)3-9, Su(z)12,
Su(z)2, sug, Sur-8, sut1, Svil, swa, Sxl, syndapin, Syp, Syx16, Syx17, Syx1A, Syx4, Tab2, TAF1C-like, tai, tai-RA, Tailor, Tak1, tamo, tank, Tapdelta, tara, Taz, Tcs5,
tea, tefu, tei, tej, Ten-m, TER94, Tet, TfIIA-S, TfIIB, THADA, Thor, Tim10, Tim17b, Tim17b1, Tim23, tin, Tina-1, Tis11, Tlk, tlk-RC, Tm1, Tmem18, Tmtc3, tna, tna-RB,
Tob, toc, toc-RF, Toll-7, Tollo, Top1, Top3beta, mTor, tou, toy, TP53INP, TppII, Tpst, Traf4, tral, TRAM, trbd, trbl, trc, Treh, Trf2, Trl, Trmt6, trol, Trp1,
Trp1-RB, trsn, Try29F, Tsp3A, Tsp42Ed, Tsp42Ee, Tsp42El, tsr, Ttc1, ttk, TTLL12, TTLL5, ttv, tty, tun, Tusp, Tusp-RC, tweek, twit, tws, tzn, U2af50, Uba2, Ubc6, Ube4B,
Ubi-p63E, Ubqn, Uch-L5, Uck, udd, Ufc1, Ufd1, Ufsp1, Ugalt, Unc-115a, unc-13, unc-13-RB, unc-13-RC, unc-4, unc-5, Unc-76, Unr, ush, Usp12-46, Usp15-31, Usp16-45, Usp32, Usp7, velo, ver,
Vha100-2, Vha13, Vha16-1, Vha16-5, Vha36-1, Vha44, Vha55, Vha68-1, Vha68-2, VhaM9.7-b, VhaM9.7-c, vib, vig, vig2, Vinc, vkg, vkg-RA, Vps33B, Vps36, Vps8, vsg, Vsx1, Vsx2, WASp, wdb,
Wdr62, wg, whd, wit, wnd, Wnt5, woc, woc-RB, wuho, wun, wun2, X11L, Xe7, yem, yki, Ykt6, YME1L, Ype, yps, Ythdc1, yuri, Z600, zf30C, zfh1, Zfrp8,
Zfrp8-RA, Zif, Zip102B, Zyx
